combined immunodeficiency due to CD3gamma deficiency
Homo sapiens, GenCC gene-disease validity submissions

Identifier: MONDO:0014276

Genes (1):
- CD3G (CD3 gamma subunit of T-cell receptor complex): definitive (autosomal recessive, ClinGen) PMID:1635567 PMID:17277165; strong (autosomal recessive, Labcorp Genetics (formerly Invitae)) PMID:1635567 PMID:17277165; supportive (autosomal recessive, Orphanet)
